# PMC10486522__F1

Organism: Homo sapiens
Source: Harmonizome dataset PFOCR Pathway Figure Associations 2024
Set type: pathway
Association: protein-pathway associations extracted from figures in published literature
Measurement: association by literature curation

Leptin and a schematic representation of leptin-induced signaling pathways (Pathway Figure Optical Character Recognition, )

Genes (7):
- CAMKK2 (calcium/calmodulin dependent protein kinase kinase 2)
- IRS1 (insulin receptor substrate 1)
- IRS2 (insulin receptor substrate 2)
- JAK2 (Janus kinase 2)
- MTOR (mechanistic target of rapamycin kinase)
- SOCS3 (suppressor of cytokine signaling 3)
- STAT3 (signal transducer and activator of transcription 3)

Study: PMC10486522
Link: https://pfocr.wikipathways.org/figures/PMC10486522__F1.html
